Organism: Rattus norvegicus
Source: miEAA, miRWalk Pathways mature

microRNAs (7):
- rno-let-7a-5p
- rno-miR-132-3p
- rno-miR-18a-5p
- rno-miR-212-3p
- rno-miR-290
- rno-miR-335
- rno-miR-384-5p

microRNA set: P00047 PDGF signaling pathway
